Organism: Xenopus laevis
Source: Gene Ontology annotations
Aspect: biological process
Evidence codes: IEA electronic annotation

Genes annotated directly (2):
- dut.L (deoxyuridine triphosphatase L homeolog): acts upstream of or within, IEA
- dut.S (deoxyuridine triphosphatase S homeolog): acts upstream of or within, IEA

GO term: dUMP biosynthetic process
The chemical reactions and pathways resulting in the formation of dUMP, deoxyuridine monophosphate (2'-deoxyuridine 5'-phosphate).
Identifier: GO:0006226
Synonyms: dUMP anabolism; dUMP biosynthesis; dUMP formation; dUMP synthesis
Parent terms: is a pyrimidine deoxyribonucleoside monophosphate biosynthetic process; is a pyrimidine deoxyribonucleotide biosynthetic process; is a dUMP metabolic process
